BIOCARTA_IGF1MTOR_PATHWAY
Rattus norvegicus, MSigDB C2, Enrichment Map gene sets

Note: members projected from human orthologs

Genes (17):
- Akt1 (AKT serine/threonine kinase 1)
- Eif2b5 (eukaryotic translation initiation factor 2B subunit epsilon)
- Eif2s1 (eukaryotic translation initiation factor 2 subunit alpha)
- Eif2s2 (eukaryotic translation initiation factor 2 subunit beta)
- Eif2s3 (eukaryotic translation initiation factor 2 subunit gamma)
- Eif4e (eukaryotic translation initiation factor 4E)
- Eif4ebp1 (eukaryotic translation initiation factor 4E binding protein 1)
- Gsk3b (glycogen synthase kinase 3 beta)
- Igf1 (insulin-like growth factor 1)
- Igf1r (insulin-like growth factor 1 receptor)
- Inppl1 (inositol polyphosphate phosphatase-like 1)
- Mtor (mechanistic target of rapamycin kinase)
- Pdk2 (pyruvate dehydrogenase kinase 2)
- Pdpk1 (3-phosphoinositide dependent protein kinase-1)
- Pik3r1 (phosphoinositide-3-kinase regulatory subunit 1)
- Ppp2ca (protein phosphatase 2 catalytic subunit alpha)
- Pten (phosphatase and tensin homolog)
